Organism: Homo sapiens
Source: Enrichr library DisGeNET
Set type: genes associated with a disease
Resource: https://www.disgenet.org

Genes (34):
- NXT1 (nuclear transport factor 2 like export factor 1)
- CD38 (CD38 molecule)
- OPN1LW (opsin 1, long wave sensitive)
- YWHAE (tyrosine 3-monooxygenase/tryptophan 5-monooxygenase activation protein epsilon)
- EIF4E (eukaryotic translation initiation factor 4E)
- CDKN2B (cyclin dependent kinase inhibitor 2B)
- PCBP4 (poly(rC) binding protein 4)
- FANCB (FA complementation group B)
- PPM1D (protein phosphatase, Mg2+/Mn2+ dependent 1D)
- HDAC9 (histone deacetylase 9)
- RUNX1 (RUNX family transcription factor 1)
- ASXL2 (ASXL transcriptional regulator 2)
- CDKN2A (cyclin dependent kinase inhibitor 2A)
- SF3B1 (splicing factor 3b subunit 1)
- KAT6B (lysine acetyltransferase 6B)
- GATA2 (GATA binding protein 2)
- KAT6A (lysine acetyltransferase 6A)
- MRPL28 (mitochondrial ribosomal protein L28)
- BCR (BCR activator of RhoGEF and GTPase)
- ENPEP (glutamyl aminopeptidase)
- MOGS (mannosyl-oligosaccharide glucosidase)
- TET2 (tet methylcytosine dioxygenase 2)
- KMT2A (lysine methyltransferase 2A)
- CSF2 (colony stimulating factor 2)
- NUP98 (nucleoporin 98 and 96 precursor)
- CREBBP (CREB binding lysine acetyltransferase)
- PAG1 (phosphoprotein membrane anchor with glycosphingolipid microdomains 1)
- CD34 (CD34 molecule)
- RPL22 (ribosomal protein L22)
- SUB1 (SUB1 regulator of transcription)
- PTPN11 (protein tyrosine phosphatase non-receptor type 11)
- MYH11 (myosin heavy chain 11)
- TP53 (tumor protein p53)
- PAFAH1B1 (platelet activating factor acetylhydrolase 1b regulatory subunit 1)

Gene set: Therapy-related myelodysplastic syndrome
